transforming growth factor beta receptor activity, type I (GO:0005025)
Homo sapiens, miEAA, GO Annotations indirect mature

microRNAs (224):
hsa-miR-140-5p, hsa-miR-4684-5p, hsa-miR-296-5p, hsa-miR-6727-3p, hsa-miR-3127-3p, hsa-miR-5197-3p, hsa-miR-6873-3p, hsa-miR-4695-3p, hsa-miR-6851-5p, hsa-miR-29a-5p, hsa-miR-335-5p, hsa-miR-4485-5p, hsa-miR-8080, hsa-miR-101-3p, hsa-miR-23a-5p, hsa-miR-9500, hsa-miR-4722-3p, hsa-miR-6080, hsa-miR-6831-5p, hsa-miR-885-3p, hsa-miR-202-5p, hsa-miR-6887-3p, hsa-miR-6833-3p, hsa-miR-4650-5p, hsa-miR-490-3p,
hsa-miR-376c-3p, hsa-miR-4310, hsa-let-7a-5p, hsa-miR-19b-3p, hsa-miR-6852-5p, hsa-miR-8062, hsa-miR-3140-3p, hsa-miR-181a-5p, hsa-miR-216a-3p, hsa-miR-5584-5p, hsa-miR-92b-3p, hsa-miR-197-3p, hsa-miR-6724-5p, hsa-miR-660-3p, hsa-miR-940, hsa-miR-128-2-5p, hsa-miR-5692a, hsa-miR-1972, hsa-miR-4751, hsa-miR-92a-3p, hsa-miR-6783-3p, hsa-miR-574-5p, hsa-miR-1283, hsa-miR-4643, hsa-miR-3920,
hsa-miR-6791-3p, hsa-miR-6822-5p, hsa-miR-6817-3p, hsa-miR-5571-3p, hsa-miR-98-5p, hsa-miR-6877-5p, hsa-miR-4755-5p, hsa-miR-338-3p, hsa-miR-3133, hsa-miR-942-5p, hsa-miR-548az-5p, hsa-miR-4768-5p, hsa-miR-6086, hsa-let-7c-5p, hsa-miR-27a-3p, hsa-miR-3681-3p, hsa-miR-6739-5p, hsa-miR-379-5p, hsa-miR-128-1-5p, hsa-let-7d-5p, hsa-miR-4488, hsa-miR-6506-5p, hsa-miR-1277-5p, hsa-miR-5088-3p, hsa-miR-3192-3p,
hsa-miR-431-5p, hsa-miR-4697-5p, hsa-miR-766-5p, hsa-miR-3927-3p, hsa-miR-6756-3p, hsa-miR-454-3p, hsa-miR-3689d, hsa-miR-7157-5p, hsa-miR-4789-3p, hsa-miR-4705, hsa-miR-32-5p, hsa-miR-125b-5p, hsa-miR-455-3p, hsa-miR-27b-3p, hsa-miR-4295, hsa-miR-6848-5p, hsa-miR-4668-5p, hsa-miR-4521, hsa-miR-499a-3p, hsa-miR-1304-3p, hsa-miR-130b-3p, hsa-miR-619-5p, hsa-miR-499b-3p, hsa-miR-548l, hsa-miR-6773-5p,
hsa-miR-4480, hsa-miR-1297, hsa-miR-548n, hsa-miR-301b-3p, hsa-miR-939-3p, hsa-miR-6832-3p, hsa-miR-367-3p, hsa-miR-3616-5p, hsa-miR-656-3p, hsa-miR-638, hsa-miR-301a-3p, hsa-miR-1197, hsa-miR-6787-3p, hsa-miR-7110-3p, hsa-miR-6134, hsa-miR-6733-5p, hsa-miR-135b-5p, hsa-miR-450b-3p, hsa-miR-8063, hsa-miR-1281, hsa-miR-4671-3p, hsa-miR-4465, hsa-miR-142-3p, hsa-miR-7847-3p, hsa-miR-1343-3p,
hsa-miR-623, hsa-miR-6846-5p, hsa-miR-4668-3p, hsa-miR-6867-5p, hsa-miR-4514, hsa-miR-363-3p, hsa-miR-548t-5p, hsa-miR-148a-3p, hsa-miR-511-3p, hsa-miR-148b-3p, hsa-miR-6829-3p, hsa-miR-128-3p, hsa-miR-8055, hsa-miR-199a-5p, hsa-miR-377-5p, hsa-miR-1224-5p, hsa-miR-6770-5p, hsa-miR-580-3p, hsa-miR-1237-5p, hsa-miR-1207-3p, hsa-miR-7975, hsa-miR-8485, hsa-miR-8083, hsa-miR-548c-3p, hsa-miR-365a-3p,
hsa-miR-4772-3p, hsa-miR-384, hsa-miR-765, hsa-miR-4691-5p, hsa-miR-6808-5p, hsa-miR-203a-3p, hsa-miR-204-5p, hsa-let-7b-5p, hsa-miR-4731-5p, hsa-miR-510-3p, hsa-miR-573, hsa-miR-6893-5p, hsa-miR-302f, hsa-miR-186-5p, hsa-miR-5004-5p, hsa-miR-26b-5p, hsa-miR-5787, hsa-miR-26a-5p, hsa-miR-6736-3p, hsa-miR-1237-3p, hsa-miR-6802-3p, hsa-miR-5585-3p, hsa-miR-124-3p, hsa-miR-139-3p, hsa-miR-3153,
hsa-miR-6880-5p, hsa-miR-5006-3p, hsa-miR-4279, hsa-miR-5011-5p, hsa-miR-4505, hsa-miR-6890-3p, hsa-miR-6888-3p, hsa-miR-1247-3p, hsa-miR-25-3p, hsa-miR-34c-3p, hsa-miR-1264, hsa-miR-3529-5p, hsa-miR-769-3p, hsa-miR-7160-5p, hsa-let-7g-5p, hsa-miR-34a-3p, hsa-miR-4646-5p, hsa-miR-6792-3p, hsa-miR-223-5p, hsa-miR-1976, hsa-miR-6816-3p, hsa-miR-6513-3p, hsa-miR-637, hsa-miR-6826-3p, hsa-miR-6747-3p,
hsa-miR-4638-3p, hsa-miR-211-5p, hsa-miR-4713-3p, hsa-miR-6795-3p, hsa-miR-130a-3p, hsa-miR-22-3p, hsa-miR-4762-3p, hsa-miR-181c-5p, hsa-miR-466, hsa-miR-4692, hsa-miR-23b-5p, hsa-miR-3156-5p, hsa-miR-1253, hsa-miR-95-5p, hsa-let-7f-5p, hsa-miR-6742-3p, hsa-miR-3666, hsa-miR-190a-3p, hsa-miR-4690-5p, hsa-miR-4753-5p, hsa-miR-20a-5p, hsa-miR-7977, hsa-miR-204-3p, hsa-miR-6750-5p
